ZNF683 (zinc finger protein 683)
Homo sapiens, ChEA3 tissue library, breast

Content: genes co-expressed with the factor in samples of this tissue

Co-expressed genes (300):
KLHDC1, CD3G, SNX18P14, GFAP, BMI1P1, RP11-44N17.1, CTD-2542C24.3, RP11-164C12.1, RPL32P31, RP11-172F4.2, RP11-46H11.2, XXBAC-BCX105G6.12, TLR7, MAP3K15, PCBP2P3, SUMO2P6, RPSAP7, LMO7DN, NOTO, SETDB2, NANOG, RPL7P36, NBPF2P, ATP5MC1P5, RPS2P45,
C8orf74, SERAC1, OLA1P2, CELF5, CH17-125A10.1, TCF3P1, FANCD2OS, PARP4P2, TMEM68, CDKL1, RPS6P20, NR1I3, ZNF66, CICP12, RP11-51L5.7, SLC25A48, RP11-476C8.2, RP11-302B13.1, MYO3B, RP11-1084J3.1, AC008686.1, C9orf153, NCR1, RPSAP46, CBX3P4,
NIM1K, SAR1B, RP11-536C10.1, RP11-345J4.3, PPIL6, NIFKP4, RPS3AP46, FBXW10, GCM1, NUFIP1P1, KRT8P14, RPL7AP14, HSPB9, AC064850.4, ADRB1, ABHD18, CLCN3P1, UBTFL11, DCLRE1C, CCDC163, IDO2, DNAJC8P1, TVP23C, CSF2RA, SPINK1,
SYCP3, KCTD19, HOPX, CNR2, GTF2IRD2P1, RP11-648O15.1, DDX25, ALG14, ACTG1P9, CACNA1A, PRR23C, LLNLF-187D8.1, DAPK2, TMEM41B, HNRNPA1P38, C19orf48P, DMBX1, RIPPLY3, LMO3, AOX2P, ZNF546, MRLN, CCNDBP1, DDX50P1, LRRC2,
EGFEM1P, TBXA2R, CTD-2006C1.13, AL354828.2, GDF5-AS1, AFMID, RP1-296G17.3, RP11-460N20.4, ZSCAN12, FCAR, SUZ12P1, MIR9-1HG, MS4A10, AC010287.1, TMEM266, FPR2, CEP112, SLC51A, LA16C-3G11.7, USF1, MESP2, CTC-559E9.6, METTL16, ACTG1P10, ZNF414,
RPL23AP53, KB-226F1.4, CLNK, LPO, RP11-134K1.2, CELA3B, SLC30A2, FAM117A, SH3GL3, RP11-349N19.2, TRBV6-2, MYH3, AL353898.1, FAM238B, IAPP, CLLU1, DLEU1, SLC19A4P, GAPDHP72, AKR7L, ZNF283, RP11-1016B18.1, ZNF726, FRG2, ADAM5,
SLC26A4, CT55, KXD1, BRDT, RPL23AP87, EMX2, CD84, CCL16, ZNF677, PSPN, PRND, ABC7-42418200C9.1, CTD-2245F17.3, TRBV6-3, GRK7, AC074019.2, CRYZL1, TPMT, PTPRC, FRRS1L, TRIM69, PSMC1P11, KRT18P68, RP11-473P24.2, TPT1P6,
ZNF969P, H2BC26, LRRC19, RP11-617J18.1, OPA3, TRPV1, PLA2G2C, BROX, RP11-390M11.1, STARD9, C2orf81, RASGRP3, HDIP1, SPACA9, AICDA, DUSP28, ZNF556, FAM221B, SHC1P2, ATP6AP1L, ZNF333, KHDC1, FAM76A, KRABD4, SLC26A8,
C10orf143, ZNF286B, SFI1, GBP1P1, CTD-2547L16.3, TMC1, KCNE3, SMIM31, TLCD2, ZNF688, PLA2G4C, RP11-44F14.1, RP11-401N16.2, CA5A, LRRC36, ZFP14, DPEP2, CEBPZOS, RP11-506B6.7, MORN3, ZNF567, RP11-454P7.3, IFT20, AC004074.4, RP11-849H4.2,
C9orf78, ZNF430, CTD-2547E10.6, RNF125, MOGAT3, LAIR1, VSIG1, RP11-310N16.1, SAXO5, NUP42, POU3F1, CA5B, LINC02210, NLGN4Y, MISO1, CASP16P, TRIM72, CARINH, COQ4, CCDC158, ZNF483, NSRP1, DRAXIN, HNRNPA1P43, CYP20A1,
NDST3, GAPDHP58, DNAJC24, PCDHB1, ZNF490, ATCAY, CCR6, ZSCAN2, FFAR4, RRN3P2, EIF4BP6, PPP1R27, CFAP157, KRTAP5-7, ANKRD62, SLC16A10, NMNAT1, PDE4C, LINC00431, SMARCC2, DIRAS2, KRT8P24, PTGES3L, AC084121.17, RAD51D,
RP11-382D8.5, LRRC37A11P, SLC23A3, RP11-34P1.1, RP11-586D19.1, AC110926.4, UBBP2, ZBTB25, DNAH7, RP11-507M3.1, ACSBG1, CCDC198, REX1BD, HSCB, RP11-134G8.2, SLC3A1, SLC25A42, ZC3H12D, IGSF6, HMGN1P14, CCDC32, PSMD10P2, QPCTL, RP11-503N18.5, AL354828.1
